# PMC9860170-mmc2.xlsx-4 - PSCAN Up With age-Unnamed 8

Organism: Homo sapiens
Source: Enrichr library Rummagene signatures
Set type: gene sets mined from supplementary tables of open-access papers
Resource: https://rummagene.com/

Labelled up (23):
- NKX2-2 (NK2 homeobox 2)
- MTF1 (metal regulatory transcription factor 1)
- GCM2 (GCM transcription factor 2)
- KLF17 (KLF transcription factor 17)
- STAT1 (signal transducer and activator of transcription 1)
- PLAG1 (PLAG1 zinc finger)
- NFKB1 (nuclear factor kappa B subunit 1)
- RFX1 (regulatory factor X1)
- IRF6 (interferon regulatory factor 6)
- ZKSCAN5 (zinc finger with KRAB and SCAN domains 5)
- ZNF740 (zinc finger protein 740)
- ZNF148 (zinc finger protein 148)
- VDR (vitamin D receptor)
- STAT3 (signal transducer and activator of transcription 3)
- BACH2 (BACH transcriptional regulator 2)
- RFX4 (regulatory factor X4)
- RFX5 (regulatory factor X5)
- TP63 (tumor protein p63)
- GCM1 (GCM transcription factor 1)
- OVOL1 (ovo like transcriptional repressor 1)
- NFKB2 (nuclear factor kappa B subunit 2)
- ZNF449 (zinc finger protein 449)
- BCL6B (BCL6B transcription repressor)

Study: PMC9860170
